Gene list: PMC6917641 F1
Species: Homo sapiens
Database: Enrichr library PFOCR Pathways 2023
Study: PMC6917641
Set type: genes read from a pathway figure of a published paper
Resource: https://pfocr.wikipathways.org/

Genes (9):
IRS1, ZEB2, SP1, ESRRG, HK2, MTOR, GABPA, SIX1, ZEB1
